# ATP6V0D1

Organism: Homo sapiens
Source: Enrichr library BioPlex 2017
Set type: proteins that physically interact with the named protein or belong to its complex
Resource: http://bioplex.hms.harvard.edu/

Genes (39):
- ACSL4 (acyl-CoA synthetase long chain family member 4)
- ADGRL1 (adhesion G protein-coupled receptor L1)
- ATP6AP1 (ATPase H+ transporting accessory protein 1)
- ATP6AP2 (ATPase H+ transporting accessory protein 2)
- ATP6V0A1 (ATPase H+ transporting V0 subunit a1)
- ATP6V0A2 (ATPase H+ transporting V0 subunit a2)
- ATP6V0C (ATPase H+ transporting V0 subunit c)
- ATP6V0D2 (ATPase H+ transporting V0 subunit d2)
- ATP6V1D (ATPase H+ transporting V1 subunit D)
- ATP6V1F (ATPase H+ transporting V1 subunit F)
- B3GNT2 (UDP-GlcNAc:betaGal beta-1,3-N-acetylglucosaminyltransferase 2)
- CUL4A (cullin 4A)
- DHCR24 (24-dehydrocholesterol reductase)
- ENPP1 (ectonucleotide pyrophosphatase/phosphodiesterase 1)
- IKBIP (IKBKB interacting protein)
- INPPL1 (inositol polyphosphate phosphatase like 1)
- KIAA2013 (KIAA2013)
- LEPR (leptin receptor)
- LETM1 (leucine zipper and EF-hand containing transmembrane protein 1)
- MID1IP1 (MID1 interacting protein 1)
- MIMS2 (mitochondrial inner membrane structural 2)
- MVD (mevalonate diphosphate decarboxylase)
- PTGES2 (prostaglandin E synthase 2)
- RDH13 (retinol dehydrogenase 13)
- SCCPDH (saccharopine dehydrogenase (putative))
- SLC10A7 (solute carrier family 10 member 7)
- SLC22A23 (solute carrier family 22 member 23)
- SLC27A2 (solute carrier family 27 member 2)
- SLC27A6 (solute carrier family 27 member 6)
- SLC60A2 (solute carrier family 60 member 2)
- SNX19 (sorting nexin 19)
- SNX25 (sorting nexin 25)
- TCIRG1 (T cell immune regulator 1, ATPase H+ transporting V0 subunit a3)
- TUBA3C (tubulin alpha 3c)
- UBB (ubiquitin B)
- USP4 (ubiquitin specific peptidase 4)
- VMA12 (vacuolar ATPase assembly factor VMA12)
- VMA21 (vacuolar ATPase assembly factor VMA21)
- VMA22 (vacuolar ATPase assembly factor VMA22)
